Organism: Rattus norvegicus
Source: Reactome, Enrichment Map gene sets
Note: members projected from human orthologs

Genes (8):
- Hdac1 (histone deacetylase 1)
- Tcf7l1 (transcription factor 7 like 1)
- Tcf7 (transcription factor 7)
- Hint1 (histidine triad nucleotide binding protein 1)
- Lef1 (lymphoid enhancer binding factor 1)
- Sin3a (SIN3 transcription regulator family member A)
- Tcf7l2 (transcription factor 7 like 2)
- Ctnnb1 (catenin beta 1)

Pathway: Regulation of MITF-M-dependent genes involved in cell cycle and proliferation
Identifier: R-RNO-9825892.1
